Gene list: acute nonlymphoblastic leukemia cell
Species: Homo sapiens
Database: Harmonizome dataset TISSUES Text-mining Tissue Protein Expression Evidence Scores
Description: Acute leukemia distinguished from acute lymphocytic leukemia (ALL) by the morphology of the marrow and blood leukemic cells. Cytoplasmic granules are usually present and the nucleus is usually large and irregular. ANLL is more common in adults than ALL and occurs at any age. (BRENDA Tissue and Enzyme Source Ontology, BTO_0004584)
Set type: tissue
Association: protein-tissue associations from automated text-mining of biomedical literature
Measurement: association by text-mining

Genes (20):
CD33, FUT4, CCL3L1, BIRC7, CD7, TERF1, CD34, LMNB1, GP1BA, NR3C1, SCARB2, CTSA, CD36, SCARB1, VIM, CAST, CD58, BCL6, DHFR, TYMS
